Organism: Homo sapiens
Source: SMPDB, Enrichment Map gene sets

Genes (5):
- AGPAT1 (1-acylglycerol-3-phosphate O-acyltransferase 1)
- DGAT1 (diacylglycerol O-acyltransferase 1)
- GPAM (glycerol-3-phosphate acyltransferase, mitochondrial)
- GPD1 (glycerol-3-phosphate dehydrogenase 1)
- LPIN1 (lipin 1)

Pathway: De Novo Triacylglycerol Biosynthesis
Identifier: SMP0015896
